Organism: Homo sapiens
Source: Harmonizome dataset GO Biological Process Annotations 2023
Set type: biological process
Association: gene-biological process associations from curated gene annotations
Measurement: association by literature curation

Genes (57):
KCNS2, FGF14, KCNAB1, S100G, DMD, KCNS1, PDE4D, EDNRA, EPO, CALM1, HCN1, HOMER1, JSRP1, FGF11, CACNB2, SELENON, EDN1, JPH4, FGF13, PRKACA, HCN3, HRC, CABP2, CACNB1, CALM2,
NETO1, KCNE5, DLG1, KCNG1, CABP5, JPH1, STAC, FKBP1B, PIRT, CABP4, CACNB4, HCN2, ACTN2, HCN4, ANK2, FKBP1A, VAMP2, KCNE1, CACNB3, ANK3, SLMAP, ITGB1, KCNE2, MMP9, JPH3,
NOS1, JPH2, CTSS, FGF12, CACNA1A, CAMK2D, AHNAK

Set: regulation of cation channel activity
Any process that modulates the frequency, rate or extent of cation channel activity. (Gene Ontology, GO_2001257)
Link: http://amigo.geneontology.org/amigo/term/GO_2001257
